Organism: Homo sapiens
Source: Harmonizome dataset PFOCR Pathway Figure Associations 2023
Set type: pathway

Genes (22):
TLR4, APC, GIT1, SMAD3, CCR4, TLR2, KCNJ3, IRS1, SRC, TLR3, PAWR, CCR5, SMAD2, RALA, MDM2, GRB2, RGS4, GRK2, CXCR4, RGS2, TLR7, AKT1

Set: PMC2935989__F2
GRK2 interactome involved in cell migration (Pathway Figure Optical Character Recognition, )
Study: PMC2935989
Link: https://pfocr.wikipathways.org/figures/PMC2935989__F2.html
